Set: mutated genes, dataset: eba57989d39bc52b0c1c727c695fc1c5
Species: Homo sapiens
Database: Enrichr library Enrichr Users Contributed Lists 2020
Set type: gene lists contributed by users
Resource: https://maayanlab.cloud/Enrichr

Genes (74):
YES1, FOXO1, EYA3, ORC3, SEC63, DYRK1A, PICALM, NR3C1, RPTOR, PPP6R3, UBE2L5, NOTCH2, FOXP1, SPOP, SRGAP2, BRD4, TBL1XR1, GNAQ, SETD3, HIF1A, RASA1, NCOA1, XPNPEP1, PHF2, PAK2,
ZMIZ1, EHMT1, RNF13, ZDHHC20, PPP4R1, GAK, EPG5, GLYR1, PTEN, HIPK3, UBE2L3, STXBP5, FAM171A1, RTN4, NCOR1, TBC1D15, PDHX, FNIP1, PDS5B, LONP2, FAR1, ZBTB2, CCDC125, CNOT1, RAI14,
IL3, TOP2B, FCHO2, SGMS1, SND1, UBE2E1, RAI1, TPP2, CSNK1A1, FBXO11, R3HCC1L, TMBIM6, KDM5A, ACACB, NAA16, TNFRSF21, SS18, PTPN12, UBR5, NRIP1, PPP2R2A, ITK, MPRIP, PPP2R5E
